malignant
Homo sapiens, Harmonizome dataset GeneRIF Biological Term Annotations

Set type: biological term
Association: gene-biological term associations from literature-supported statements describing functions of genes
Measurement: association by literature curation

Genes (1528):
ABCA1 ABCA12 ABCB1 ABCB5 ABCC1 ABCC5 ABCG2 ABI3 ABL1 ACE ACIN1 ACKR3 ACO1 ACP5 ACTA2 ACTN1 ACTN4 ACTR1A ACVR1 ADA ADAM10 ADAM12 ADAM17 ADAMTS13 ADAT2
ADCYAP1R1 ADIPOQ ADIPOR1 ADIPOR2 ADM AFP AGER AGO2 AGRN AGT AHR AICDA AIFM1 AJUBA AKR1B10 AKR1C2 AKR1C3 AKT1 AKT2 AKT3 ALAS1 ALCAM ALDH1A1 ALK ALOX15
AMACR AMH AMHR2 ANGPT1 ANGPTL4 ANKK1 ANPEP ANXA1 ANXA13 ANXA2 AOX1 APAF1 APC APEX1 APLN APLNR APOE APRG1 AQP1 AQP9 AR AREG ARHGDIA ARHGEF6 ARID1A
ARSB ASAP1 ASCL1 ASCL2 ASIP ASPM ASPRV1 ATF2 ATG5 ATM ATOH1 ATP1B2 ATP5F1B ATRAID AURKA AURKB AVEN AXIN1 AXL AZGP1 B3GNT3 B3GNT8 B4GALNT2 BAD BAG1
BAK1 BAP1 BAX BCAM BCAR1 BCL10 BCL2 BCL2A1 BCL2L1 BCL6 BCOR BCR BECN1 BIN1 BIRC5 BLK BLM BLOC1S2 BMI1 BMP2 BMP3 BMP4 BMP5 BMP6 BMPER
BMPR1B BNIP3 BRAF BRCA1 BRCA2 BRMS1 BSG BTC BTRC BUB1 BUB1B CA9 CACNA1H CACNA1S CACYBP CADM1 CALB2 CALML3 CALR CAMP CAMTA1 CAPG CAPN3 CAPZA1 CARD10
CASP2 CASP3 CASP6 CASP8 CASP8AP2 CASQ1 CASR CASZ1 CAT CAV1 CAVIN3 CBFB CBL CBR3 CBS CBX7 CCDC6 CCDC88A CCKBR CCL11 CCL2 CCL20 CCL21 CCL22 CCL23
CCL27 CCL5 CCN1 CCN2 CCN3 CCN5 CCNA1 CCNA2 CCNB1 CCND1 CCND2 CCND3 CCNE1 CCNT1 CCR10 CCR3 CCR7 CD163 CD19 CD24 CD247 CD27 CD276 CD34 CD38
CD3D CD4 CD40 CD40LG CD44 CD74 CD79B CD80 CD82 CD9 CD99 CDA CDC20 CDC25B CDC6 CDC7 CDC73 CDH1 CDH11 CDH2 CDH5 CDK1 CDK2AP1 CDK4 CDK5
CDK6 CDK9 CDKN1A CDKN1B CDKN1C CDKN2A CDKN2B CDT1 CDX1 CDX2 CEACAM1 CEACAM5 CEACAM6 CEBPA CEBPB CENPF CEP55 CFLAR CHAF1B CHD1L CHEK1 CHEK2 CHFR CHGA CHI3L1
CHKA CHUK CIP2A CLCN7 CLDN1 CLDN3 CLDN4 CLDN6 CLDN7 CLU CMA1 CNR1 CNR2 CNTNAP2 COBLL1 COL11A1 COL11A2 COL18A1 COL1A1 COL5A1 COL7A1 COPS5 CPS1 CPT1B CPT2
CREB1 CREBBP CRIPTO CRKL CRP CRTAM CRTC1 CRX CRYAB CSF1 CSF3 CSF3R CSNK1A1 CSNK2A1 CSPG4 CST3 CST6 CTAG1B CTH CTLA4 CTNNB1 CTNNBIP1 CTNND1 CTSB CTSD
CTSK CTSL CUX1 CX3CL1 CX3CR1 CXCL11 CXCL12 CXCL13 CXCL16 CXCL5 CXCL8 CXCR1 CXCR2 CXCR4 CXCR6 CYCS CYP19A1 CYP1B1 CYP24A1 CYP27A1 CYP27B1 CYP2A6 CYP2D6 CYP2J2 CYP3A4
CYSLTR1 DAB2 DAB2IP DACT1 DAG1 DAPK1 DAPK2 DAXX DCN DCXR DDIT3 DDR1 DDR2 DDX39A DDX4 DDX43 DDX5 DEFA4 DEFB1 DEFB4A DEPDC1 DEPDC1B DES DIABLO DIAPH1
DICER1 DIRAS3 DKK1 DKK2 DKK3 DLGAP5 DLL4 DMBT1 DMD DNAJB6 DNMT1 DPP3 DPP4 DPP7 DPYD DRD2 DROSHA DSG2 DUSP1 DUSP2 DUSP26 DUSP6 DUSP7 DVL1 DVL2
DVL3 E2F1 E2F3 E2F5 EAPP EBAG9 ECE1 ECM1 EDA2R EDN1 EDN3 EDNRB EED EEF1D EFEMP1 EFEMP2 EFNB1 EFNB2 EGF EGFL7 EGFR EGLN1 EGR1 EHF EHMT2
EIF3H EIF4E EIF4EBP1 EIF4G1 EIF5A2 ELAVL1 EMP3 EN2 ENAH ENTPD1 EPAS1 EPB41L3 EPCAM EPHA2 EPHA4 EPHB2 EPHB3 EPHB4 EPHB6 EPO EPOR ERBB2 ERBB4 ERCC1 ERCC2
ERCC4 ERCC5 EREG ERG ERVW-1 ESPL1 ESR1 ESR2 ETS1 ETS2 ETV4 EWSR1 EZH2 EZR F2 F2R F2RL1 F2RL2 F3 F8 FABP3 FABP7 FADD FAP FAS
FASLG FASN FBXW7 FCGR2B FECH FEM1B FER FFAR2 FGF17 FGF18 FGF2 FGF5 FGF7 FGF8 FGFR1 FGFR2 FGFR3 FH FHIT FHL2 FLI1 FLT1 FLT3 FLT4 FN1
FN3K FOLH1 FOLR1 FOS FOSL1 FOXA1 FOXM1 FOXN1 FOXN3 FOXO1 FOXP1 FOXP3 FOXQ1 FPR1 FSCN1 FST FSTL3 FTL FURIN FUT4 FXYD5 GAB1 GAB2 GADD45G GAPDH
GAS5 GAS6 GATA1 GATA3 GCLC GDF10 GDF15 GDNF GFAP GFI1 GGCT GGT1 GHRHR GHRL GIPR GJA1 GJB1 GJB2 GLA GLI1 GLI2 GLO1 GLP1R GMNN GNA11
GNAQ GNAS GNG2 GNL3 GNMT GPC3 GPER1 GPNMB GPR26 GPRC5A GPX1 GPX2 GREM1 GRIN2A GRK3 GRN GSK3B GSR GSTA1 GSTM1 GSTP1 GSTT1 GUCY1A1 H3-4 HAMP
HAS1 HAS2 HAS3 HBEGF HCAR2 HDAC1 HDAC11 HDAC2 HDAC3 HDGF HELLS HGF HIF1A HK2 HLA-A HLA-DQB1 HLA-DRB1 HLA-DRB5 HLA-E HLA-G HLTF HMGA1 HMGA2 HMGB1 HMOX1
HNRNPF HNRNPH1 HOPX HOTAIR HOXA6 HOXA9 HOXB13 HOXB5 HOXB7 HPGD HPRT1 HPSE HPSE2 HRAS HRH4 HSD11B1 HSD11B2 HSD17B10 HSF1 HSP90AA1 HSPA5 HSPB8 HSPH1 HTRA1 HTRA2
HTRA3 HYAL1 HYAL2 ICAM1 ID1 ID2 ID3 ID4 IDH1 IDH2 IDO1 IER3 IFNG IGF1 IGF1R IGF2-AS IGF2BP3 IGF2R IGFBP2 IGFBP3 IGFBP4 IGFBP5 IGFBP7 IGH IKBKB
IKBKE IKBKG IKZF1 IL10 IL12A IL12B IL13RA1 IL13RA2 IL16 IL17A IL18 IL18R1 IL1B IL1RN IL23A IL23R IL24 IL2RA IL2RG IL31 IL3RA IL6 IL6R IL7R IL9
IL9R ILF3 ILK INHA INHBA INHBE INPP4B INPPL1 INS INSIG2 INSR IRF4 IRF8 IRS1 IRS2 ISG15 ITGA2 ITGA3 ITGA5 ITGA6 ITGAL ITGAV ITGAX ITGB1 ITGB3
ITGB4 ITGB5 ITK JAG2 JAK2 JAK3 JAM3 JAZF1 JPT1 JUN JUP KAT5 KAT8 KAZALD1 KCMF1 KCNA3 KCNH2 KCNN4 KCNQ1 KCNT1 KDM1A KDM3A KDM4A KDM5A KDM5B
KDR KEAP1 KIF23 KIR2DL1 KIR2DL3 KIR3DL2 KISS1 KIT KITLG KLF4 KLF6 KLK10 KLK13 KLK3 KLK4 KLK5 KLK7 KLK8 KLRK1 KMT2A KPNA2 KPNA7 KPNB1 KRAS KRT17
KRT18 KRT19 KRT20 KRT5 KRT6A KRT6B KRT8 L1CAM L1RE1 LAMA2 LAMB3 LAP3 LAPTM4B LCK LCMT2 LCN2 LEFTY1 LEP LEPR LGALS1 LGALS3 LGALS8 LGALS9 LGI1 LHX9
LIMS1 LIMS2 LIN28A LMNA LMO1 LMO3 LOXL2 LOXL4 LPAR4 LRAT LRIG1 LRP1 LRRK2 LTA LTBP1 LTBP4 LUM LXN LY9 LYN MACC1 MAD1L1 MAD2L1 MAF MAGEA9
MAGED1 MAL MAML2 MAP2 MAP2K1 MAP2K2 MAP2K4 MAP3K5 MAPK1 MAPK12 MAPK14 MAPK3 MAPK7 MAPT MAT2B MC1R MCAM MCL1 MCM2 MCM3AP MCM5 MCM7 MDK MDM2 MDM4
MECOM MED12 MED19 MEN1 MEST MET MGAT5 MGMT MIA MICA MIF MIR106B MIR10B MIR125B1 MIR126 MIR135A1 MIR137 MIR145 MIR146A MIR146B MIR150 MIR155 MIR15A MIR16-1 MIR16-2
MIR17 MIR181A1 MIR182 MIR183 MIR18A MIR195 MIR196A1 MIR197 MIR198 MIR199B MIR19A MIR200A MIR200B MIR200C MIR204 MIR205 MIR21 MIR210 MIR214 MIR22 MIR221 MIR222 MIR224 MIR23A MIR27A
MIR30A MIR30D MIR30E MIR31 MIR328 MIR335 MIR34A MIR34C MIR375 MIR449B MIR483 MIR497 MIR503 MIR506 MIR625 MIR632 MIR7-1 MIR9-2 MIR92A1 MIRLET7A1 MITF MKI67 MLH1 MLLT3 MME
MMP1 MMP10 MMP11 MMP13 MMP14 MMP2 MMP28 MMP3 MMP7 MMP8 MMP9 MMS19 MRE11 MS4A1 MS4A12 MSH2 MSH6 MSI1 MSI2 MSLN MST1R MSX2 MT-CO2 MT-ND6 MT1A
MT2A MT3 MTA1 MTAP MTHFR MTOR MUC1 MUC15 MUC16 MUC2 MUC4 MUC5AC MUC6 MUC7 MVP MYB MYBL2 MYBPC3 MYC MYCN MYH7 MYO18B MYO6 MYO7A MYOCD
MYOD1 NAMPT NANOG NAPSA NAPSB NAT2 NBN NCAM1 NCR1 NCR2 NCR3 NDRG1 NDRG2 NDRG3 NDUFA13 NEDD4 NEDD8 NEDD9 NEK2 NES NET1 NEU3 NEWENTRY NF1 NF2
NFE2L2 NFIA NFIC NFKB1 NFKBIA NGFR NHERF1 NHLH2 NKX2-1 NKX3-1 NLRP7 NMB NMBR NME1 NODAL NOG NONO NOP53 NOS2 NOS3 NOTCH1 NOTCH3 NPM1 NPPB NPTX2
NR0B1 NR1H4 NR1I2 NR5A1 NRAS NRG1 NRP1 NRP2 NT5E NTN1 NTRK1 NTRK2 NTS NTSR1 NUCKS1 NUDC NUP98 NUTM1 OCA2 OCIAD1 OCIAD2 ODC1 OGA OGG1 OGT
OLFM4 OLIG2 OSTM1 OXT OXTR P4HB PAFAH1B1 PAK1 PAK5 PAPPA PARP1 PAX2 PAX3 PAX5 PAX6 PAX8 PBK PBLD PC PCA3 PCBP1 PCDH10 PCDH11Y PCDH17 PCDH8
PCDHGA11 PCLAF PCNA PCSK6 PDCD1 PDCD4 PDCD5 PDE2A PDE4D PDE5A PDE9A PDGFA PDGFB PDGFC PDGFD PDGFRA PDGFRB PDIA3 PDPK1 PDPN PDZK1IP1 PEBP1 PECAM1 PER1 PFKFB3
PFKFB4 PGF PGR PHB1 PHF1 PHF20L1 PHLPP2 PHOX2B PI4K2B PIGA PIK3CA PIK3CG PIK3R1 PIM1 PIM2 PIN1 PINK1 PIWIL1 PKD1 PKM PLAAT4 PLAG1 PLAT PLAU PLAUR
PLCB1 PLEKHA2 PLK1 PLS3 PLXNA1 PLXNB1 PLXND1 PMEL PML POLB POSTN POT1 POU5F1 PPARG PPARGC1A PPIB PPM1A PPM1D PPP1CB PPP1R13B PPP1R13L PPP1R15A PPP1R1B PPP2R5A PPP2R5C
PRAF2 PRAME PRDM2 PRDX1 PRDX2 PREP PRF1 PRKACA PRKAR1A PRKAR2B PRKCB PRKCD PRKCI PRKCZ PRKD1 PRKD3 PRKDC PRKG1 PRKG2 PRLR PRMT1 PRMT5 PROCR PROK2 PROM1
PSMB9 PSMC6P1 PSMD9 PTBP1 PTEN PTGER2 PTGER4 PTGES PTGS2 PTHLH PTK2 PTK2B PTN PTP4A1 PTP4A2 PTP4A3 PTPN11 PTPN3 PTPN6 PTTG1 PTTG1IP PUM1 PVR PVT1 PXN
RAB25 RAB27A RAC1 RACK1 RAD50 RALA RALB RAP1A RAP1GAP RAP1GDS1 RARA RARB RARRES2 RASGRF2 RASGRP3 RASL10A RASSF1 RASSF10 RASSF3 RASSF5 RB1 RBMX RBP2 RECK REG4
REL RELA REPS2 REST RET RHBDD1 RHBDD3 RHEB RHOA RHOB RHOC RHOD RLIM RMI1 RND3 RNF4 ROBO1 ROCK1 ROR1 ROR2 RPA1 RPA2 RPL19 RPS3 RPS6KA2
RPSA RRAS2 RREB1 RRM2 RSF1 RSU1 RUNDC3B RUNX1 RUNX1T1 RXRA RYR1 S100A1 S100A11 S100A13 S100A4 S100A7 S100A8 S100A9 S100B S100P SAA1 SALL4 SAPCD2 SATB1 SATB2
SCG2 SCML2 SCN1A SCN5A SCN8A SCUBE3 SCYL1 SDC1 SDHB SDHC SDHD SDK1 SEC11A SELENBP1 SELP SEMA3A SEMA3B SEMA3C SENP1 SEPTIN9 SERPINA1 SERPINA6 SERPINB5 SERPINE1 SERPINF1
SETD2 SF3B1 SFMBT1 SFN SFRP1 SFRP2 SGK1 SH3GL3 SH3GLB1 SH3KBP1 SHC1 SHC3 SHH SHMT1 SHOX2 SIGLEC8 SIM2 SIRT1 SIX1 SKIL SKP2 SLAMF1 SLC16A1 SLC16A4 SLC16A7
SLC1A3 SLC27A3 SLC29A1 SLC2A1 SLC2A3 SLC2A5 SLC39A1 SLC39A2 SLC39A3 SLC39A9 SLC3A2 SLC45A3 SLC5A5 SLC7A5 SLC9A1 SLIT2 SLIT3 SLPI SMAD1 SMAD2 SMAD3 SMAD4 SMAD7 SMARCA2 SMARCA4
SMARCB1 SMC3 SMTN SNAI1 SNAI2 SNCA SNCG SOCS1 SOCS3 SOD1 SOD2 SOD3 SOX10 SOX11 SOX17 SOX2 SOX4 SOX5 SOX9 SP1 SP3 SPARC SPHK1 SPI1 SPINK1
SPINT2 SPP1 SPR SPRED1 SPRED2 SPRR2A SPRR3 SPRY1 SPRY2 SPRY4 SQSTM1 SRC SRD5A1 SRPX SRY SSTR4 SSTR5 SSX1 ST14 ST3GAL4 ST3GAL6 ST6GAL1 ST7 ST8SIA1 STAT1
STAT3 STAT5B STEAP1 STEAP3 STK11 STMN1 STRAP SULF2 SUZ12 SYK TACR1 TACSTD2 TAF15 TAP1 TAX1BP3 TBC1D24 TBX5 TCF7L2 TCIRG1 TERC TERF1 TERF2 TERT TET2 TFE3
TFF1 TFF2 TFF3 TFPI2 TFRC TG TGFA TGFB1 TGFB2 TGFBR1 TGFBR2 TGM2 THBD THBS1 THRA THRB THY1 TIAM1 TIMP1 TIMP2 TJP1 TK1 TKTL1 TLE5 TLR2
TLR3 TLR4 TLR5 TLR7 TLR9 TM4SF1 TMPO TMPRSS2 TNC TNF TNFAIP3 TNFRSF10A TNFRSF10B TNFRSF11A TNFRSF11B TNFRSF12A TNFRSF13C TNFRSF4 TNFRSF8 TNFSF10 TNFSF11 TNFSF13 TNFSF13B TNFSF8 TNFSF9
TNK2 TNKS2 TNNI3 TNXB TOMM40 TOP1 TOP2A TOP2B TOP3A TP53 TP53BP1 TP53BP2 TP63 TP73 TPO TPP1 TPP2 TPT1 TPX2 TRAPPC4 TRIB2 TRIM24 TRIM29 TRIM3 TRIP6
TRPC3 TRPC6 TRPM8 TRPV6 TSC2 TSC22D1 TSG101 TSGA10 TSPAN33 TSPO TSPY1 TTC4 TUBA1B TUBB3 TUBG1 TUSC2 TWIST1 TWIST2 TXLNA TYMP TYMS TYR TYRO3 TYRP1 UBAP1
UBE2C UBE2T UCHL1 UHMK1 UHRF2 UNC5C UPK3A VASH1 VAV3 VCAN VCL VDR VEGFA VEGFC VENTX VHL VIM VTCN1 VWF WASF1 WEE1 WFDC2 WIF1 WNT11 WNT3A
WNT4 WNT5A WNT7A WRN WT1 WWOX WWTR1 XAF1 XIAP XPC XRCC1 XRCC3 XRCC5 XRCC6 YAP1 YBX1 YES1 YWHAZ YY1 ZAP70 ZBTB16 ZBTB33 ZEB1 ZEB2 ZFP36
ZFP36L1 ZFX ZIC1
